Organism: Homo sapiens
Source: miEAA, GO Annotations mature

microRNAs (1):
- hsa-miR-20a-5p

microRNA set: negative regulation of cardioblast proliferation (GO:1905061)
